# endoplasmic reticulum tubular network maintenance (GO:0071788)

Organism: Homo sapiens
Source: miEAA, GO Annotations indirect mature

microRNAs (98):
hsa-let-7b-3p, hsa-miR-100-3p, hsa-miR-1207-5p, hsa-miR-1228-3p, hsa-miR-1260b, hsa-miR-1276, hsa-miR-148a-5p, hsa-miR-150-5p, hsa-miR-155-5p, hsa-miR-18a-3p, hsa-miR-1909-3p, hsa-miR-1913, hsa-miR-202-5p, hsa-miR-208a-5p, hsa-miR-208b-5p, hsa-miR-20b-3p, hsa-miR-21-5p, hsa-miR-22-5p, hsa-miR-3140-3p, hsa-miR-3163, hsa-miR-324-3p, hsa-miR-337-3p, hsa-miR-340-5p, hsa-miR-34a-5p, hsa-miR-34c-5p,
hsa-miR-3688-5p, hsa-miR-3689d, hsa-miR-369-3p, hsa-miR-374a-5p, hsa-miR-374b-5p, hsa-miR-377-5p, hsa-miR-4438, hsa-miR-449a, hsa-miR-449b-5p, hsa-miR-452-5p, hsa-miR-4528, hsa-miR-4676-3p, hsa-miR-4687-3p, hsa-miR-4694-3p, hsa-miR-4698, hsa-miR-4701-5p, hsa-miR-4707-3p, hsa-miR-4716-3p, hsa-miR-4723-5p, hsa-miR-4731-5p, hsa-miR-4736, hsa-miR-4763-3p, hsa-miR-4795-3p, hsa-miR-5089-5p, hsa-miR-548a-3p,
hsa-miR-548ae-3p, hsa-miR-548ah-3p, hsa-miR-548aj-3p, hsa-miR-548am-3p, hsa-miR-548aq-3p, hsa-miR-548ar-3p, hsa-miR-548au-3p, hsa-miR-548az-3p, hsa-miR-548e-3p, hsa-miR-548f-3p, hsa-miR-548g-3p, hsa-miR-548j-3p, hsa-miR-548x-3p, hsa-miR-5584-3p, hsa-miR-5589-5p, hsa-miR-5692b, hsa-miR-5692c, hsa-miR-5693, hsa-miR-5698, hsa-miR-6086, hsa-miR-6134, hsa-miR-619-5p, hsa-miR-644a, hsa-miR-6504-3p, hsa-miR-6506-5p,
hsa-miR-655-5p, hsa-miR-6722-3p, hsa-miR-6765-3p, hsa-miR-6773-3p, hsa-miR-6778-3p, hsa-miR-6794-5p, hsa-miR-6798-5p, hsa-miR-6799-5p, hsa-miR-6807-5p, hsa-miR-6815-5p, hsa-miR-6847-3p, hsa-miR-6851-5p, hsa-miR-6865-5p, hsa-miR-6870-5p, hsa-miR-6875-3p, hsa-miR-7111-5p, hsa-miR-7150, hsa-miR-7151-3p, hsa-miR-7974, hsa-miR-8063, hsa-miR-891a-3p, hsa-miR-892c-3p, hsa-miR-93-5p
